ceh-8 (Homeobox domain-containing protein;Homeobox protein ceh-8)
Caenorhabditis elegans, TFLink, small- and large-scale evidence

Targets (209):
sco-1, rsr-1, dnj-28, haf-3, nhr-47, tre-1, unc-2, atad-3, mig-5, cpn-3, mrck-1, icd-2, nurf-1, atp-1, plrg-1, eef-2, eef-1A.1, spcs-3, sra-31, nlp-1, pdhk-2, drr-2, hex-3, kel-3, epg-7,
wve-1, unc-16, npp-8, npp-3, rpl-37A, gpap-1, snr-4, sec-61.G, comt-4, alg-5, ppm-1.A, cup-14, epg-8, rpl-15, cct-8, cct-1, hsp-60, cox-5A, str-84, taf-4, cav-2, nasp-2, nrde-2, dld-1, fbxa-90,
top-2, rpa-2, uggt-1, mcrs-1, tim-1, apb-1, set-4, rpn-3, tag-280, spat-2, ndk-1, iff-2, rps-24, dpy-23, sra-17, tag-340, set-26, efl-1, ceh-8, fbxb-58, hcp-6, spd-5, egl-30, lgg-2, npp-6,
cpt-2, eel-1, wapl-1, ska-3, cnk-1, cyn-10, tomm-20, epg-9, vps-4, hsp-110, ntl-2.1, nmad-1, ifet-1, mog-4, rpl-41.2, lig-4, thoc-5, supr-1, nra-2, kbp-4, rpl-35, akap-17A, ced-5, srd-42, his-1,
vps-32.1, ins-39, sec-61.B, nuo-2, cdc-48.1, mek-5, bag-1, par-2, htz-1, eif-3.C, set-16, rpn-11, his-3, rsl-24D1, sri-5, icd-1, nspc-17, mev-1, tba-2, pafo-1, dnsn-1, lin-54, dnj-19, nhl-2, hrpu-2,
enu-3.1, pinn-1, mdt-19, sqd-1, crt-1, mrpl-28, srw-102, scc-2, ttc-7, rab-18, set-21, rps-3A, rme-4, ahsa-1, szy-20, rfc-4, puf-9, lin-53, str-96, aco-2, larp-1, dnj-9, tag-281, pho-4, eef-1G,
cap-2, ash-2, col-71, rps-19, ints-4, mrps-7, cbp-1, dad-1, cyc-2.1, ekl-4, rpb-11, rrc-1, eif-3.B, hsp-90, hpr-17, trap-3, rpsa-1, hach-1, fbxb-85, gmps-1, ntl-11, ztf-7, misc-1, bed-1, hsr-9,
ruvb-2, arrd-4, jmjd-4, fust-1, rpl-3, pfd-1, usp-39, myrf-1, rbg-3, rpl-12, rbm-39, cox-6A, rps-20, lin-9, ddp-1, srg-66, cdk-5, ced-9, pqn-59, egrh-3, rps-12, rpl-18A, ctf-4, cox-5B, clsp-1,
rps-28, wip-1, knl-3, eef-1B.1, rbd-1, rpl-11.2, let-630, rpl-7A, hmgs-1
